Organism: Homo sapiens
Source: ChEA3 tissue library, skin
Content: genes co-expressed with the factor in samples of this tissue

Co-expressed genes (300):
FGF13, KCNB1, CCDC125, KLRD1, ATXN3, SHISA9, TEX9, ZNF670-ZNF695, ZNF506, AL023806.1, KIAA1328, ERVW-1, HELB, C12orf76, GADL1, MTRFR, UNC80, ZNF445, STK33, ZNF471, NOPCHAP1, WTIP, ACOT11, TTC7B, MAPKAPK5,
TOGARAM2, DYNAP, KYNU, C4BPB, PCDHA4, CYP3A5, CLN5, OPHN1, ABCC9, CCDC30, MYORG, HLA-DQA1, TIGD1, CYB5R4, FAM241A, HNRNPA1P54, INO80C, APOL4, MPV17L, RPS6KA5, FAM228B, MCF2L2, RPAP2, L2HGDH, ZNF891,
CTD-2554C21.2, PARP15, ASB3, TCAF2, CHST12, TPH2, B4GALNT2, RP11-124L9.2, SSTR2, SLC35E3, TPTEP1, INTU, WDPCP, REL, ZNF26, PGM5P2, SMAD2, CFLAR, ZNF431, ACSM2A, MGAT4C, ORC4, ZC3H11D, CDKL5, MDM4,
CMSS1, GALR1, HLA-L, AC008072.1, STARD9, CFAP69, SFT2D2, TTC34, OLA1P3, ZNF280D, ADAMTSL3, CEP43, DDHD1, ODF2L, GOLGA2P5, ARHGEF9, ZNF562, IGFL4, NKTR, CTD-2311M21.2, SZT2, ATP10B, ADAM32, FRK, EFHC1,
AGO3, ZNF37BP, NAIP, ZBTB37, SCAND2P, CCDC144BP, SCART1, ATP9B, ACADSB, FTO, RP11-536C10.3, CCDC122, SLC2A5, POTEC, CCDC90B, CCDC144A, FBXO15, MBD5, AKR1B15, SPATA6L, ALPK1, BAZ2B, EYS, FSIP2, POLR1HASP,
MYLK3, RABGAP1L, KATNAL2, ELMO1, AC024560.3, DMAC2L, ZNF37A, INTS6, RDH16, SMG1, KPNA5, RP11-455G16.1, PUS7L, NEGR1, XRCC2, ALG11, MIPOL1, ARID1B, RNF125, ABCA9, FAM47E, SHPRH, BRWD1, ZBTB8B, ZNF788P,
OPRD1, ZNF8, AP000769.1, CYSLTR1, TFDP2, MORC4, CAPS2, CECR7, RP11-307A17.2, ASPA, ACSF3, NIBAN3, ZNF493, ACSM2B, HERC2P9, PPIP5K2, AP3B2, LINC02898, TMC2, VPS13B, ZNF587, ALG10B, RILPL2, SLC14A2, SMG1P1,
FAR2P1, POU5F2, EPB41L4A, C12orf60, CNKSR3, N4BP2L2, KIAA2012, GSG1, TCTN1, YAF2, CROCCP3, RP11-1023L17.1, ZNF101, CFAP92, MAB21L3, RP11-484L7.2, ZNF714, SERPINA10, ZBTB25, USP8, NFX1, RP11-47I22.4, NPIPB4, HERC2P5, HERC2P8,
LINC02210, PIAS2, ANKLE1, ZNF814, RP11-308D16.2, CTCFL, ATAD2B, ARHGAP28, MTO1, SFXN5, ACTR3B, ZNF774, DPY19L2P2, FAM221A, POLR2J3, DLEU1, RP11-10O17.1, UBN2, MYSM1, PEAK1, EML6, SLC35A3, ZNF736, EFCAB12, TAC4,
RP11-153M7.3, UGT8, SULT1B1, ANK3, PEX26, GPR137C, RBM39, ASTN2, ZNF621, KLHL33, CFAP54, DCAF16, CYP46A1, AP4S1, RNFT2, LRIG2, KIR3DX1, ATP6V0A2, UGGT2, ZDHHC15, TEX35, ZNF844, SLC60A2, SHROOM4, PATE4,
RPL32P3, CENPC, RSRP1, SRD5A1, TAF1, CA5A, ZNF397, XAF1, KMT2C, CACNB4, HERC2P4, GBP4, SFXN2, ANKRD20A19P, LRCH3, FNBP4, LHFPL5, RP11-9J18.1, MEGF11, TMEM182, CCDC169, BIRC6, ATF7IP, EFCAB3, ZNF780B,
ANGEL2, CHRNA7, HTRA4, BX004987.1, REXO1L1P, RP11-1264N5.1, TRAPPC3L, KCNV1, ZNF780A, IGSF6, SAG, RP11-619A10.1, UNC13C, HINFP, CYB5R5, CRACR2A, GLIPR1L2, SLFN12L, ZNF383, RP11-848G14.5, SUCLG2P4, ACBD7, HCAR1, NUP58P1, HACE1

Transcription factor: ZNF519 (zinc finger protein 519)
